Palmitoleic acid (16:1n-7) plasma levels
Homo sapiens, Harmonizome dataset GWAS Catalog SNP-Phenotype Associations

Link: https://www.ebi.ac.uk/gwas/search?query=Palmitoleic acid (16:1n-7) plasma levels
Set type: phenotype
Association: gene-phenotype associations by manual GWAS curation
Measurement: genetic association by data aggregation from genome-wide association and other genetic association studies

Genes (10):
PKD2L1, TMEM258, GCKR, HIF1AN, SHISA9, MYO3B, CEP128, ABCA4, PLEKHA6, ANXA4
